# seborrheic keratosis

Organism: Xenopus tropicalis
Source: Alliance of Genome Resources disease annotations
Evidence codes: IEA electronic annotation

Benign eccrine poromas that present as multiple oval, brown-to-black plaques, located mostly on the chest and back. The age of onset is usually in the fourth or fifth decade.

Associated genes (3):
- anxa1 (annexin A1 gene 1): marker via orthology, IEA based on ANXA1 (Hsa)
- anxa1.3 (annexin A1 gene 3): marker via orthology, IEA based on ANXA1 (Hsa)
- pik3ca (phosphatidylinositol-4,5-bisphosphate 3-kinase catalytic subunit alpha): implicated via orthology, IEA based on PIK3CA (Hsa)

Identifier: DOID:6498
Synonyms: keratosis seborrheica; seborrheic keratoses
Parent terms: is a keratosis; is a acanthoma; is a skin benign neoplasm
